Organism: Mus musculus
Source: Alliance of Genome Resources curated wild-type expression
Aspect: anatomical structure

Genes expressed here (2):
- Syp (synaptophysin): (TS28, immunohistochemistry) PMID:17961552
- Tbata (thymus, brain and testes associated): (TS28, immunohistochemistry) PMID:17961552

Structure: cerebellar glomerulus
Identifier: EMAPA:37812
Parent terms: part of cerebellum granule cell layer
